Transcription factor: TFAP2D (transcription factor AP-2 delta)
Species: Homo sapiens
Database: ChEA3 tissue library, brain
Content: genes co-expressed with the factor in samples of this tissue

Co-expressed genes (300):
HMGN2P26, SOD1P2, RP11-107C10.1, ZNF847P, CTD-2560C21.1, ZFYVE9P1, UBL4B, RP11-281H11.2, RPL7P31, MTATP6P11, TEX38, CTD-3187F8.7, MFAP3, LPAR4, SSX6P, FCER2, RP11-59K5.1, MTCO3P11, IFITM8P, SIGLEC28P, MAFA, EIF3I, RP11-151H2.1, PLAAT2, MARK2P11,
AC104534.3, RPL17P11, PRDX2P2, WNT2B, CTB-96E2.2, TCF7L2, PGM5, ZNF474, VANGL1, BTBD9, SNRPCP19, OR6K1P, UBE2Q2P6, RP11-517P14.7, SLC16A6P1, SUMO2P20, CABCOCO1, SPDYE5, CTD-3214H19.12, RPEP4, CTB-75G16.1, FTLP2, LRRC24, RPL23AP78, RP1-6P5.2,
IP6K3, CBLIF, POLD3, GS1-111G14.1, FGD5P1, RP11-466H18.1, RP4-591B8.2, RPL31P50, RP11-97C18.1, TARBP1, GAP43, GPHRA, RP11-231P20.5, RPS15AP12, RP11-227H15.7, AC097711.1, DXO, AMHR2, TCAM1P, CTB-47B8.4, CTD-2144E22.11, RP11-1315F8.2, AC093787.1, PCYOX1, JMJD7,
GRIP2, OR7E7P, AC087163.2, AC011933.2, RPL21P104, CACYBPP1, KLHL42, LL0XNC01-116E7.4, ACTG1P19, GNA14, BEST4, ARSDP1, APCDD1, EOMES, AASDH, RPL30P11, CDCA8, ADH1C, ARHGEF38, GDPGP1, MTND3P8, MTHFD2P6, RP11-104C4.6, RNF222, RP11-109L13.1,
CD274, PLAG1, RPL21P123, RP11-81A22.5, RP11-201O14.2, TMPRSS7, ADA, EEF1A1P34, AC023271.1, EBF2, KYNUP2, ST3GAL5, ZNF90P1, IREB2, XCR1, RPL21P136, RNF7P1, MTND6P18, RP11-586K12.13, CASQ2, ZNF511-PRAP1, SOCS5P4, RBMXP4, RNF113B, TM9SF2,
SLC35F2, OCM, RPL29P30, ACAD10, CTB-50L17.14, RP11-454F8.2, ZNF649, AC005307.3, LINGO2, MTND5P2, AC096775.2, RPSAP42, BTF3L4P2, VN1R38P, RP11-137N23.1, NYX, RP11-727A23.1, C2, RP11-344N17.12, SYCP3, RP11-618N24.1, C1QL4, KCNS3, MMP21, GH1,
NBPF14, BBIP1, RP11-561N12.6, CADM1, CC2D1B, PCDHA6, TNFRSF11A, RP11-2A1.1, STRIP2, CTD-2568A17.1, WDR70, CHMP4C, ZBBX, FMO11P, CTD-2313J17.3, GPR160, RP11-290H9.2, RPSAP20, SMU1, RP11-641C17.3, UBE2Q2P16, IL10RB, SRPRA, GSG1L, RP11-402J7.2,
ANKUB1, RPL26P19, XRCC2, SIAH3, PABPC4L, MC2R, OR2A1, ISLR2, PRKD1, TMEM47, RP11-591L14.1, VN1R2, CTD-2179L22.1, C1QTNF12, HMGN1P24, ANKRD33, EFNA4, IMMP2L, SCAND1, CCDC191, SLC16A10, CTD-2036J7.1, SERPINI2, SH3GLB1, ADCY6,
CTC-260E6.2, NEUROD1, RP11-1H15.1, CHMP4BP1, DRC3, SHE, RP11-528M18.3, CNGB1, FGF23, FOXK1, AC125238.3, TXNRD3, RP11-606P2.1, FMO10P, TRIM33, RP11-949J7.8, PSMC1P2, RIPOR2, PIGM, RP11-59E19.3, LMNTD1, TKTL2, RGS22, RP11-255I10.1, RP11-158I3.1,
GP1BA, RP5-836E8.1, PLPPR3, GPR119, CYP21A1P, RP11-89K11.1, UBB, BASP1, CCDC9B, CCN3, SLC22A11, RP11-322L17.1, TIGIT, RMP64, ZBTB8A, OTX2, PDK1, CDC50CP, PRORY, XKR5, PGAM1P1, RP1-128M12.3, PRRT4, GS1-304P7.2, ZNF726,
SETP10, RP1-315G1.1, ZNF329, DCX, MTRES1, CBY3, RP11-438J1.1, SLC33A1, RP11-231P20.6, CTD-2089O24.2, CHRM5, GUCY2F, FOXP1, NSG2, AC008280.1, ZNF461, OR8C1P, RPS20P25, EBF3, DBIL5P2, RP11-9D8.1, PRR34, HSDL1, AXIN2, ZNF891,
HIBCH, OR2L6P, SLC6A16, RP11-667M19.5, MYO3B, ZBED6, TTC41P, GUSBP10, ATAD3C, OR2A12, MSLN, KRT18P6, ANKFN1, GRIN2D, TMEM26, GLDC, RABL3, EPHA8, AGRP, BNIP3P30, ATP6AP2, RP11-296O14.1, DYNC2H1, RTL9, SNX29P1
